# PMC5042386 F1

Organism: Homo sapiens
Source: Enrichr library PFOCR Pathways 2023
Set type: genes read from a pathway figure of a published paper
Resource: https://pfocr.wikipathways.org/

Genes (11):
LATS1, LATS2, MOB1A, MOB1B, MST1, SAV1, TAFAZZIN, TEAD1, TEAD2, TEAD3, TEAD4

Study: PMC5042386
